Set: EW-11
Species: Homo sapiens
Database: Harmonizome dataset COSMIC Cell Line Gene CNV Profiles
Set type: cell line
Association: gene-cell line associations by copy number variation of gene across cell lines
Measurement: copy number variation by microarray

Low copy number (13):
ERF, DEDD2, ZNF526, GSK3A, LIPE-AS1, CIC, LIPE, CNFN, ANKRD30BP2, MEGF8, PAFAH1B3, TMEM145, PRR19
